# preantral ovarian follicle growth

Organism: Sus scrofa
Source: Gene Ontology annotations
Aspect: biological process
Evidence codes: IEA electronic annotation

Increase in size of follicles surrounded by two or more layers of granulosa cells up to the onset of antrum formation.

Genes annotated directly (1):
- ZNF830 (zinc finger protein 830): involved in, IEA

Identifier: GO:0001546
Parent terms: is a ovulation cycle process; is a developmental growth; part of ovarian follicle development; part of multi-layer follicle stage
